# familial hyperlipidemia

Organism: Drosophila melanogaster
Source: Alliance of Genome Resources disease annotations
Evidence codes: IEA electronic annotation

A lipid metabolism disease that is characterized by elevated levels of lipids in the blood.

Associated genes (144):
- ACC (Acetyl-CoA carboxylase): marker via orthology, IEA based on Acaca (Rno), Acacb (Rno)
- Ace (Acetylcholine esterase): marker via orthology, IEA based on BCHE (Hsa)
- Alp1 (Alkaline phosphatase 1): marker via orthology, IEA based on Alpl (Rno)
- Alp10 (Alkaline phosphatase 10): marker via orthology, IEA based on Alpl (Rno)
- Alp11 (Alkaline phosphatase 11): marker via orthology, IEA based on Alpl (Rno)
- Alp12 (Alkaline phosphatase 12): marker via orthology, IEA based on Alpl (Rno)
- Alp2 (Alkaline phosphatase 2): marker via orthology, IEA based on Alpl (Rno)
- Alp4 (Alkaline phosphatase 4): marker via orthology, IEA based on Alpl (Rno)
- Alp5 (Alkaline phosphatase 5): marker via orthology, IEA based on Alpl (Rno)
- Alp6 (Alkaline phosphatase 6): marker via orthology, IEA based on Alpl (Rno)
- Alp7 (Alkaline phosphatase 7): marker via orthology, IEA based on Alpl (Rno)
- Alp8 (Alkaline phosphatase 8): marker via orthology, IEA based on Alpl (Rno)
- Alp9 (Alkaline phosphatase 9): marker via orthology, IEA based on Alpl (Rno)
- Ama (Amalgam): implicated via orthology, IEA based on NTM (Hsa)
- Apoltp (Apolipoprotein lipid transfer particle): marker via orthology, IEA based on Apob (Rno)
- Argp (Arginine phosphatase): implicated via orthology, IEA based on ACP1 (Hsa)
- Bap60 (Brahma associated protein 60kD): marker via orthology, IEA based on Smarcd1 (Rno)
- CG10086 (uncharacterized protein): implicated via orthology, IEA based on TXNIP (Hsa)
- CG10116 (uncharacterized protein): implicated via orthology, IEA based on LIPC (Hsa), LPL (Hsa); IEA based on LPL (Hsa) | marker via orthology, IEA based on LIPC (Hsa)
- CG10163 (uncharacterized protein): implicated via orthology, IEA based on LIPC (Hsa), LPL (Hsa), Lpl (Rno); IEA based on LPL (Hsa) | marker via orthology, IEA based on LIPC (Hsa)
- CG10226 (uncharacterized protein): implicated via orthology, IEA based on ABCB1 (Hsa)
- CG1105 (uncharacterized protein): implicated via orthology, IEA based on TXNIP (Hsa)
- CG13282 (uncharacterized protein): implicated via orthology, IEA based on LIPC (Hsa), LPL (Hsa), Lpl (Rno); IEA based on LPL (Hsa) | marker via orthology, IEA based on LIPC (Hsa)
- CG14297 (uncharacterized protein): implicated via orthology, IEA based on ACP1 (Hsa)
- CG15531 (uncharacterized protein): marker via orthology, IEA based on Scd (Rno)
- CG17633 (uncharacterized protein): marker via orthology, IEA based on CPB2 (Hsa)
- CG18258 (uncharacterized protein): implicated via orthology, IEA based on LIPC (Hsa), LPL (Hsa), Lpl (Rno); IEA based on LPL (Hsa) | marker via orthology, IEA based on LIPC (Hsa)
- CG18417 (uncharacterized protein): marker via orthology, IEA based on CPB2 (Hsa)
- CG18641 (uncharacterized protein): implicated via orthology, IEA based on LIPC (Hsa), LPL (Hsa), Lpl (Rno); IEA based on LPL (Hsa) | marker via orthology, IEA based on LIPC (Hsa)
- CG18745 (uncharacterized protein): implicated via orthology, IEA based on TXNIP (Hsa)
- CG18746 (uncharacterized protein): implicated via orthology, IEA based on TXNIP (Hsa)
- CG18747 (uncharacterized protein): implicated via orthology, IEA based on TXNIP (Hsa)
- CG18748 (uncharacterized protein): implicated via orthology, IEA based on TXNIP (Hsa)
- CG18858 (uncharacterized protein): implicated via orthology, IEA based on Lcat (Rno)
- CG1941 (uncharacterized protein): marker via orthology, IEA based on Dgat2 (Rno)
- CG1946 (uncharacterized protein): marker via orthology, IEA based on Dgat2 (Rno)
- CG2641 (uncharacterized protein): implicated via orthology, IEA based on TXNIP (Hsa)
- CG2915 (uncharacterized protein): marker via orthology, IEA based on CPB2 (Hsa)
- CG2993 (uncharacterized protein): implicated via orthology, IEA based on TXNIP (Hsa)
- CG3108 (uncharacterized protein): marker via orthology, IEA based on CPB2 (Hsa)
- CG31121 (uncharacterized protein): implicated via orthology, IEA based on ABCG8 (Hsa)
- CG31683 (uncharacterized protein): implicated via orthology, IEA based on Lcat (Rno)
- CG32379 (uncharacterized protein): marker via orthology, IEA based on CPB2 (Hsa)
- CG34448 (uncharacterized protein): implicated via orthology, IEA based on LIPC (Hsa), LPL (Hsa), Lipc (Rno); IEA based on LPL (Hsa) | marker via orthology, IEA based on LIPC (Hsa)
- CG4017 (uncharacterized protein): marker via orthology, IEA based on CPB2 (Hsa)
- CG42264 (uncharacterized protein): marker via orthology, IEA based on CPB2 (Hsa)
- CG4408 (uncharacterized protein): marker via orthology, IEA based on CPB2 (Hsa)
- CG5162 (uncharacterized protein): implicated via orthology, IEA based on LIPC (Hsa), LPL (Hsa), Lpl (Rno); IEA based on LPL (Hsa) | marker via orthology, IEA based on LIPC (Hsa)
- CG5665 (uncharacterized protein): implicated via orthology, IEA based on LIPC (Hsa), LPL (Hsa), Lpl (Rno); IEA based on LPL (Hsa) | marker via orthology, IEA based on LIPC (Hsa)
- CG6431 (uncharacterized protein): marker via orthology, IEA based on LIPC (Hsa) | implicated via orthology, IEA based on LPL (Hsa); IEA based on LIPC (Hsa), LPL (Hsa), Lpl (Rno)
- CG7140 (uncharacterized protein): marker via orthology, IEA based on G6pd (Rno)
- CG8539 (uncharacterized protein): marker via orthology, IEA based on CPB2 (Hsa)
- CG8560 (uncharacterized protein): marker via orthology, IEA based on CPB2 (Hsa)
- CG8562 (uncharacterized protein): marker via orthology, IEA based on CPB2 (Hsa)
- CG8563 (uncharacterized protein): marker via orthology, IEA based on CPB2 (Hsa)
- CG8630 (uncharacterized protein): marker via orthology, IEA based on Scd (Rno)
- CG9701 (uncharacterized protein): implicated via orthology, IEA based on Kl (Rno)
- CG9743 (uncharacterized protein): marker via orthology, IEA based on Scd (Rno)
- CG9747 (uncharacterized protein): marker via orthology, IEA based on Scd (Rno)
- Cyp303a1 (Cytochrome P450 303a1): marker via orthology, IEA based on Cyp2e1 (Rno)
- Cyp304a1 (Cytochrome P450 304a1): marker via orthology, IEA based on Cyp2e1 (Rno)
- Cyp305a1 (Cytochrome P450 305a1): marker via orthology, IEA based on Cyp2e1 (Rno)
- Dcp-1 (Death caspase-1): marker via orthology, IEA based on Casp3 (Rno)
- Decay (Death executioner caspase related to Apopain/Yama): marker via orthology, IEA based on Casp3 (Rno)
- Desat1 (Desaturase 1): marker via orthology, IEA based on Scd (Rno)
- Desat2 (Desaturase 2): marker via orthology, IEA based on Scd (Rno)
- Dgat2 (Diacylglycerol O-acyltransferase 2): marker via orthology, IEA based on Dgat2 (Rno)
- DIP-alpha (Dpr-interacting protein alpha): implicated via orthology, IEA based on NTM (Hsa)
- DIP-beta (Dpr-interacting protein beta): implicated via orthology, IEA based on NTM (Hsa)
- DIP-epsilon (Dpr-interacting protein epsilon): implicated via orthology, IEA based on NTM (Hsa)
- DIP-eta (Dpr-interacting protein eta): implicated via orthology, IEA based on NTM (Hsa)
- DIP-gamma (Dpr-interacting protein gamma): implicated via orthology, IEA based on NTM (Hsa)
- DIP-iota (Dpr-interacting protein iota): implicated via orthology, IEA based on NTM (Hsa)
- DIP-kappa (Dpr-interacting protein kappa): implicated via orthology, IEA based on NTM (Hsa)
- DIP-lambda (Dpr-interacting protein lambda): implicated via orthology, IEA based on NTM (Hsa)
- DIP-theta (Dpr-interacting protein theta): implicated via orthology, IEA based on NTM (Hsa)
- DIP-zeta (Dpr-interacting protein zeta): implicated via orthology, IEA based on NTM (Hsa)
- Drice (Death related ICE-like caspase): marker via orthology, IEA based on Casp3 (Rno)
- Fad2 (Fad2): marker via orthology, IEA based on Scd (Rno)
- FASN1 (Fatty acid synthase 1): marker via orthology, IEA based on Fasn (Rno)
- FASN2 (Fatty acid synthase 2): marker via orthology, IEA based on Fasn (Rno)
- FASN3 (Fatty acid synthase 3): marker via orthology, IEA based on Fasn (Rno)
- Fatp2 (Fatty acid transport protein 2): marker via orthology, IEA based on Slc27a1 (Rno)
- Fatp3 (Fatty acid transport protein 3): marker via orthology, IEA based on Slc27a1 (Rno)
- fw (furrowed): marker via orthology, IEA based on APOH (Hsa)
- Gbeta13F (G protein beta subunit 13F): implicated via orthology, IEA based on GNB3 (Hsa)
- Gfat1 (Glutamine:fructose-6-phosphate aminotransferase 1): implicated via orthology, IEA based on GFPT1 (Hsa) | marker via orthology, IEA based on Gfpt1 (Rno)
- Gfat2 (Glutamine:fructose-6-phosphate aminotransferase 2): marker via orthology, IEA based on Gfpt1 (Rno) | implicated via orthology, IEA based on GFPT1 (Hsa)
- Gpxl (Glutathione peroxidase-like): implicated via orthology, IEA based on GPX3 (Hsa)
- Hasp (Hig-anchoring scaffold protein): marker via orthology, IEA based on APOH (Hsa)
- Hmbs (Hydroxymethylbilane synthase): marker via orthology, IEA based on HMBS (Hsa)
- Hmgcr (HMG Coenzyme A reductase): marker via orthology, IEA based on Hmgcr (Rno) | implicated via orthology, IEA based on HMGCR (Hsa), Hmgcr (Rno)
- Hnf4 (Hepatocyte nuclear factor 4): implicated via orthology, IEA based on HNF4A (Hsa)
- Hr38 (Hormone receptor-like in 38): implicated via orthology, IEA based on Nr4a1 (Rno)
- Hsl (Hormone-sensitive lipase): implicated via orthology, IEA based on Lipe (Rno)
- Hsp60A (Heat shock protein 60A): implicated via orthology, IEA based on HSPD1 (Hsa)
- Hsp60B (Heat shock protein 60B): implicated via orthology, IEA based on HSPD1 (Hsa)
- Hsp60C (Heat shock protein 60C): implicated via orthology, IEA based on HSPD1 (Hsa)
- Hsp60D (Heat shock protein 60D): implicated via orthology, IEA based on HSPD1 (Hsa)
- LanB2 (Laminin B2): implicated via orthology, IEA based on LAMC1 (Hsa)
- ldd (lipid droplet defective): marker via orthology, IEA based on Abca1 (Rno)
- LpR1 (Lipophorin receptor 1): marker via orthology, IEA based on LDLR (Hsa), Ldlr (Rno), Vldlr (Rno) | implicated via orthology, IEA based on Ldlr (Rno)
- LpR2 (Lipophorin receptor 2): marker via orthology, IEA based on LDLR (Hsa), Ldlr (Rno), Vldlr (Rno) | implicated via orthology, IEA based on Ldlr (Rno)
- Mdr49 (Multi drug resistance 49): implicated via orthology, IEA based on ABCB1 (Hsa)
- Mdr50 (Multi drug resistance 50): implicated via orthology, IEA based on ABCB1 (Hsa)
- Mdr65 (Multi drug resistance 65): implicated via orthology, IEA based on ABCB1 (Hsa)
- mino (minotaur): marker via orthology, IEA based on Gpam (Rno)
- Mondo (mondo): marker via orthology, IEA based on Mlxipl (Rno) | implicated via orthology, IEA based on MLXIPL (Hsa)
- mTor (mechanistic Target of rapamycin): implicated via orthology, IEA based on Mtor (Rno)
- Mtp (Microsomal triacylglycerol transfer protein): marker via orthology, IEA based on Mttp (Rno)
- ND-B17 (NADH dehydrogenase (ubiquinone) B17 subunit): marker via orthology, IEA based on Ndufb6 (Rno)
- Nos (Nitric oxide synthase): marker via orthology, IEA based on Nos3 (Rno)
- Pde11 (Phosphodiesterase 11): implicated via orthology, IEA based on Pde5a (Rno)
- phtm (phantom): marker via orthology, IEA based on Cyp2e1 (Rno)
- phu (phurba tashi): marker via orthology, IEA based on Alpl (Rno)
- primo-1 (primo-1): implicated via orthology, IEA based on ACP1 (Hsa)
- primo-2 (primo-2): implicated via orthology, IEA based on ACP1 (Hsa)
- PyK (Pyruvate kinase): marker via orthology, IEA based on Pklr (Rno)
- regucalcin (regucalcin): implicated via orthology, IEA based on Rgn (Rno)
- RpS12 (Ribosomal protein S12): marker via orthology, IEA based on Rps12 (Rno)
- SCAP (SREBP cleavage activating protein): marker via orthology, IEA based on Scap (Rno)
- Sdc (Syndecan): implicated via orthology, IEA based on Sdc1 (Rno)
- smp-30 (Senescence marker protein-30): implicated via orthology, IEA based on Rgn (Rno)
- Snmp1 (Sensory neuron membrane protein 1): implicated via orthology, IEA based on CD36 (Hsa)
- Snmp2 (Sensory neuron membrane protein 2): implicated via orthology, IEA based on CD36 (Hsa)
- Sod2 (Superoxide dismutase 2 (Mn)): implicated via orthology, IEA based on SOD2 (Hsa)
- Spn27A (Serpin 27A): marker via orthology, IEA based on SERPINF2 (Hsa), Serpinf2 (Rno)
- Spn88Ea (Serpin 88Ea): marker via orthology, IEA based on Serpinc1 (Rno)
- Spn88Eb (Serpin 88Eb): marker via orthology, IEA based on Serpinc1 (Rno)
- spo (spook): marker via orthology, IEA based on Cyp1a1 (Rno)
- spok (spookier): marker via orthology, IEA based on Cyp1a1 (Rno)
- SREBP (Sterol regulatory element binding protein): marker via orthology, IEA based on SREBF2 (Hsa), Srebf1 (Rno), Srebf2 (Rno) | implicated via orthology, IEA based on SREBF2 (Hsa)
- srl (spargel): marker via orthology, IEA based on Ppargc1a (Rno)
- ss (spineless): marker via orthology, IEA based on Ahr (Rno)
- Tehao (tehao): marker via orthology, IEA based on TLR2 (Hsa), TLR4 (Hsa)
- Tl (Toll): marker via orthology, IEA based on TLR2 (Hsa), TLR4 (Hsa)
- Toll-9 (Toll-9): marker via orthology, IEA based on TLR2 (Hsa)
- trbl (tribbles): implicated via orthology, IEA based on TRIB1 (Hsa)
- Trpm (Transient receptor potential cation channel, subfamily M): implicated via orthology, IEA based on TRPM1 (Hsa)
- Xbp1 (X box binding protein-1): marker via orthology, IEA based on Xbp1 (Rno)
- Yp1 (Yolk protein 1): implicated via orthology, IEA based on LIPI (Hsa)
- Yp2 (Yolk protein 2): implicated via orthology, IEA based on LIPI (Hsa)
- Yp3 (Yolk protein 3): implicated via orthology, IEA based on LIPI (Hsa)
- Zw (Zwischenferment): marker via orthology, IEA based on G6pd (Rno)

Further genes annotated to more specific terms (15):
- CG7766 (uncharacterized protein)
- Gk1 (Glycerol kinase 1)
- CG8298 (uncharacterized protein)
- Usf (Usf)
- Octbeta3R (Octopamine beta3 receptor)
- CG11069 (uncharacterized protein)
- PhKgamma (Phosphorylase kinase gamma)
- CG34355 (uncharacterized protein)
- Spn28Dc (Serpin 28Dc)
- Gk2 (Glycerol kinase 2)
- knk (knickkopf)
- hts (hu li tai shao)
- CG8475 (uncharacterized protein)
- Tollo (tollo)
- Octbeta2R (Octopamine beta2 receptor)

Identifier: DOID:1168
Synonyms: familial hyperlipoproteinemia; hyperlipemia; hyperlipemias; hyperlipidaemia; hyperlipidemia; lipemia
Parent terms: is a lipid metabolism disorder; is a Dyslipidemias
Child terms with annotated genes: glycogen storage disease IX (3); familial chylomicronemia syndrome (9); familial combined hyperlipidemia (30); Hypercholesterolemia (11); Hyperlipoproteinemias (18)
